Organism: Danio rerio
Source: FishEnrichr library GO Biological Process 2018
Set type: genes annotated to a Gene Ontology biological process

Genes (19):
si:ch73-21k16 ndufab1a zgc:77375 gpat2 fitm1 dolk gpam sgms1b gnpat lpcat1 idi1 sgms1a crls1 sgms2a sgms2b fdps dpagt1 fitm2 ndufab1b

Gene set: phospholipid biosynthetic process (GO:0008654)
